# lysosome organization

Organism: Homo sapiens
Source: Gene Ontology annotations
Aspect: biological process
Evidence codes: IBA biological aspect of ancestor; IDA direct assay; IEA electronic annotation; IGI genetic interaction; IMP mutant phenotype; ISS sequence or structural similarity; NAS non-traceable author statement; TAS traceable author statement

A process that is carried out at the cellular level which results in the assembly, arrangement of constituent parts, or disassembly of a lysosome. A lysosome is a cytoplasmic, membrane-bounded organelle that is found in most animal cells and that contains a variety of hydrolases.

Genes annotated directly (39):
- TPP1 (tripeptidyl peptidase 1): involved in, ISS
- HPS1 (HPS1 biogenesis of lysosomal organelles complex 3 subunit 1): involved in, TAS PMID:10625677
- LAMTOR1 (late endosomal/lysosomal adaptor, MAPK and MTOR activator 1): involved in, IEA; ISS
- VPS18 (VPS18 core subunit of CORVET and HOPS complexes): involved in, IDA PMID:18799622; IBA
- CLVS1 (clavesin 1): involved in, ISS; IBA; IEA
- PDZD8 (PDZ domain containing 8): involved in, IDA PMID:40839735
- CLN3 (CLN3 lysosomal/endosomal transmembrane protein, battenin): involved in, ISS
- CLVS2 (clavesin 2): involved in, ISS; IBA
- GRN (granulin precursor): involved in, ISS; IEA
- ZKSCAN3 (zinc finger with KRAB and SCAN domains 3): involved in, IMP PMID:23434374
- GNPTAB (N-acetylglucosamine-1-phosphate transferase subunits alpha and beta): involved in, IMP PMID:21719679; IBA
- HPS4 (HPS4 biogenesis of lysosomal organelles complex 3 subunit 2): involved in, IDA PMID:12663659
- TMEM63A (transmembrane protein 63A): involved in, ISS; IEA
- ARSB (arylsulfatase B): involved in, TAS PMID:1718978
- AKTIP (AKT interacting protein): involved in, IMP PMID:18799622
- CREG1 (cellular repressor of E1A stimulated genes 1): acts upstream of or within, IMP PMID:33966596
- AP5M1 (adaptor related protein complex 5 subunit mu 1): involved in, NAS PMID:40175557
- LYSET (lysosomal enzyme trafficking factor): involved in, IMP PMID:36096887
- NAGPA (N-acetylglucosamine-1-phosphodiester alpha-N-acetylglucosaminidase): involved in, TAS PMID:10551838
- ABCA1 (ATP binding cassette subfamily A member 1): involved in, IDA PMID:15163665
- GBA1 (glucosylceramidase beta 1): involved in, IMP PMID:27378698; IEA
- LRRK2 (leucine rich repeat kinase 2): involved in, IMP PMID:25416817
- VPS35 (VPS35 retromer complex component): involved in, IEA
- AP5S1 (adaptor related protein complex 5 subunit sigma 1): involved in, NAS PMID:40175557
- HOOK1 (hook microtubule tethering protein 1): involved in, IMP PMID:18799622; IEA
- AP5B1 (adaptor related protein complex 5 subunit beta 1): involved in, NAS PMID:40175557
- TPCN2 (two pore segment channel 2): involved in, IGI with TPCN2 PMID:25416817
- MBTPS1 (membrane bound transcription factor peptidase, site 1): involved in, IMP PMID:21719679
- HOOK3 (hook microtubule tethering protein 3): involved in, IMP PMID:18799622
- GAA (alpha glucosidase): involved in, IMP PMID:7717400; IBA
- TFE3 (transcription factor binding to IGHM enhancer 3): involved in, IDA PMID:24448649
- FHIP1B (FHF complex subunit HOOK interacting protein 1B): involved in, IMP PMID:18799622; IBA
- SPG11 (SPG11 vesicle trafficking associated, spatacsin): acts upstream of or within, IDA PMID:25365221; IMP PMID:25365221 | involved in, NAS PMID:40175557
- TFEB (transcription factor EB): involved in, IMP PMID:23434374; IDA PMID:32612235; IDA (part of antibacterial innate immune response) PMID:32753672; IDA PMID:35662396; 1 more
- HOOK2 (hook microtubule tethering protein 2): involved in, IMP PMID:18799622; IEA
- ZFYVE26 (zinc finger FYVE-type containing 26): acts upstream of or within, IDA PMID:25365221; IMP PMID:25365221 | involved in, NAS PMID:40175557; IEA
- AP5Z1 (adaptor related protein complex 5 subunit zeta 1): involved in, NAS PMID:40175557
- PI4KB (phosphatidylinositol 4-kinase beta): acts upstream of or within, IDA PMID:25365221; IMP PMID:25365221
- MYO7A (myosin VIIA): involved in, IDA PMID:16001398; IEA

Genes annotated directly: involved in, IBA (5):
ACP2, CLN5, LYST, MFSD8, TMEM106B

Complexes and other annotated entities (1):
- AP5-Spastizin-spatacsin complex: involved in, NAS PMID:40175557

Further genes annotated to more specific terms (32):
ARF5, ARL8B, ATP10B, CHMP1A, CHMP1B, CHMP2A, CHMP2B, CHMP3, CHMP4A, CHMP4B, CHMP4C, CHMP5, CHMP6, CHMP7, CORO1A, OSBPL10, OSBPL11, OSBPL9, PIKFYVE, PLA2G5, RAB14, RAB20, RAB34, RAB39A, RAB7A,
RAB7B, RUFY4, SRPX, SYT7, TMEM175, VIPAS39, VPS33B

Identifier: GO:0007040
Synonyms: lysosome organisation
Parent terms: is a lytic vacuole organization
Child terms with annotated genes: phagolysosome assembly (16); lysosomal membrane organization (19)
